# myeloid dendritic cell chemotaxis

Organism: Sus scrofa
Source: Gene Ontology annotations
Aspect: biological process
Evidence codes: IEA electronic annotation

The movement of a myeloid dendritic cell in response to an external stimulus.

Genes annotated directly (1):
- CCL19 (C-C motif chemokine ligand 19): involved in, IEA

Identifier: GO:0002408
Parent terms: is a dendritic cell chemotaxis; is a myeloid leukocyte migration
